ARL2 (Homo sapiens): relations recorded in curated interaction databases

ARL2 interacts with ACOX1 (BioGRID) [PMID 33961781]; AHSG (BioGRID) [PMID 35844135]; ALPI (IntAct/BioGRID) [PMID 28514442, 33961781]; APP (IntAct/BioGRID) [PMID 25959826]; ARL2BP (IntAct/DIP/BioGRID/HPRD) [PMID 10488091, 11809823, 19368893, 21988832, 25416956, 25502805 and 5 more]; ARL3 (IntAct/BioGRID) [PMID 27173435]; ATAD3A (IntAct) [PMID 22453275]; BSND (IntAct) [PMID 18588884]; CCNF (BioGRID) [PMID 36114006]; CFAP36 (IntAct/BioGRID) [PMID 28514442, 33961781, 35844135]; CFTR (IntAct) [PMID 36012204]; CLPP (BioGRID) [PMID 32628020]; COX8A (BioGRID) [PMID 34079125]; CS (BioGRID) [PMID 34079125]; CUL3 (BioGRID) [PMID 35563538]; CYCS (BioGRID) [PMID 22939629]; ESRRA (BioGRID) [PMID 35831314]; FAHD1 (BioGRID) [PMID 33961781]; FN1 (IntAct/BioGRID) [PMID 19738201]; GINS2 (BioGRID) [PMID 33961781]; GYPA (BioGRID) [PMID 33961781]; H4C1 (BioGRID) [PMID 35844135]; H4C11 (BioGRID) [PMID 35844135]; H4C12 (BioGRID) [PMID 35844135]; H4C13 (BioGRID) [PMID 35844135].
ARL2 interacts with H4C14 (BioGRID) [PMID 35844135]; H4C15 (BioGRID) [PMID 35844135]; H4C16 (BioGRID) [PMID 35844135]; H4C2 (BioGRID) [PMID 35844135]; H4C3 (BioGRID) [PMID 35844135]; H4C4 (BioGRID) [PMID 35844135]; H4C5 (BioGRID) [PMID 35844135]; H4C6 (BioGRID) [PMID 35844135]; H4C8 (BioGRID) [PMID 35844135]; H4C9 (BioGRID) [PMID 35844135]; HNRNPDL (BioGRID) [PMID 35844135]; HSCB (BioGRID) [PMID 33957083]; HSPA1A (BioGRID) [PMID 32687490]; HSPA1B (BioGRID) [PMID 32687490]; HSPA7 (BioGRID) [PMID 32687490]; KRT1 (BioGRID) [PMID 35844135]; KRT19 (BioGRID) [PMID 35844135]; KRT9 (BioGRID) [PMID 35844135]; L3MBTL4 (IntAct/BioGRID) [PMID 24981860]; LHX4 (IntAct/BioGRID) [PMID 32296183]; MOV10 (BioGRID) [PMID 22658674]; MRPS31 (BioGRID) [PMID 35844135]; NCR3LG1 (IntAct/BioGRID) [PMID 28514442, 33961781]; NHLRC2 (BioGRID) [PMID 30397336]; NR2C2 (BioGRID) [PMID 30463901].
ARL2 interacts with NT5E (IntAct/BioGRID) [PMID 26186194, 28514442, 33961781]; NUTM2F (IntAct) [PMID 35016035]; OPTN (BioGRID) [PMID 33545068]; OSBPL2 (BioGRID) [PMID 35844135]; PDE6D (BIND/IntAct/BioGRID/HPRD) [PMID 10518933, 11980706, 16189514, 18588884, 21516116, 25416956 and 4 more]; PDHA1 (BioGRID) [PMID 34079125]; PES1 (BioGRID) [PMID 22863883]; PLEKHA4 (BioGRID) [PMID 31091453]; PPIA (BioGRID) [PMID 35844135]; PPP2CA (BioGRID) [PMID 12912990]; PPP2CB (BioGRID) [PMID 12912990]; PPP2R1B (HPRD) [PMID 12912990]; PPP2R2B (HPRD) [PMID 12912990]; PPP2R2C (BioGRID/HPRD) [PMID 12912990]; PPP2R5D (BioGRID) [PMID 12912990]; PRKCB (IntAct/BioGRID) [PMID 31980649]; PRKN (BioGRID) [PMID 35256949]; PRPS1 (BioGRID) [PMID 35844135]; PTPDC1 (IntAct/BioGRID) [PMID 28514442, 33961781]; PTPRA (IntAct/BioGRID) [PMID 27880917]; PTPRU (IntAct/BioGRID) [PMID 27880917]; RAF1 (BioGRID) [PMID 36244648]; RHOG (BioGRID) [PMID 31871319]; RPN2 (BioGRID) [PMID 36168628]; RYR2 (BioGRID) [PMID 35844135].
ARL2 interacts with SCLT1 (IntAct/BioGRID) [PMID 26638075]; SLC25A4 (HPRD) [PMID 11809823]; ST20 (BioGRID) [PMID 35844135]; TBC1D23 (BioGRID) [PMID 33961781]; TBCD (IntAct/BioGRID/HPRD) [PMID 10831612, 12912990, 18588884, 26344197, 33961781, 35271311 and 1 more]; TBCE (BioGRID) [PMID 35831314]; TBL1XR1 (IntAct/BioGRID) [PMID 25416956, 31515488]; TRIM28 (BioGRID) [PMID 29955894]; TRIM67 (BioGRID) [PMID 36215168]; TUBB (IntAct/BioGRID) [PMID 20360068, 28514442, 33961781, 35831314]; TUBB2A (IntAct/BioGRID) [PMID 26186194, 28514442, 33961781]; TUBB2B (IntAct/BioGRID) [PMID 26186194, 28514442, 33961781]; TUBB4A (BioGRID) [PMID 33961781, 35271311]; TUBB4B (IntAct/BioGRID) [PMID 20360068, 33961781, 35271311]; TUBB8 (BioGRID) [PMID 33961781]; UNC119 (BIND/IntAct/BioGRID/HPRD) [PMID 12527357, 18588884, 25416956, 27173435, 32296183]; UNC119B (BioGRID) [PMID 33961781]; VCAM1 (IntAct) [PMID 22623428]; WDR17 (BioGRID) [PMID 33961781]; YWHAB (BioGRID) [PMID 35271311]; YWHAE (BioGRID) [PMID 35271311]; YWHAH (BioGRID) [PMID 35271311]; YWHAZ (BioGRID) [PMID 35271311]; ZNF638 (BioGRID) [PMID 35844135].
ARL2 is in a complex with TBCD (CORUM) [PMID 10831612, 28126905]; TBCE (CORUM) [PMID 28126905]; TUBB (CORUM) [PMID 28126905].